# CTC-497E21.3

Organism: Homo sapiens
Source: miEAA, NPInter mature

microRNAs (1):
hsa-miR-106a-3p
